Organism: Sus scrofa
Source: Gene Ontology annotations
Aspect: biological process
Further genes annotated only to more specific terms: 612
Evidence codes: IEA electronic annotation

Genes annotated directly: involved in, IEA (11):
- RUNX1 (RUNX family transcription factor 1)
- NOTCH4 (notch receptor 4)
- TNFRSF11A (TNF receptor superfamily member 11a)
- CD40 (CD40 molecule)
- PTN (pleiotrophin)
- NRG1 (neuregulin 1)
- CCN1 (cellular communication network factor 1)
- ADD1 (adducin 1)
- FLT1 (fms related receptor tyrosine kinase 1)
- TGFBR2 (transforming growth factor beta receptor 2)
- PIK3CD (phosphatidylinositol-4,5-bisphosphate 3-kinase catalytic subunit delta)

GO term: positive regulation of developmental process
Any process that activates or increases the rate or extent of development, the biological process whose specific outcome is the progression of an organism over time from an initial condition (e.g. a zygote, or a young adult) to a later condition (e.g. a multicellular animal or an aged adult).
Identifier: GO:0051094
Synonyms: up regulation of developmental process; up-regulation of developmental process; upregulation of developmental process
Parent terms: is a positive regulation of biological process; is a regulation of developmental process
Regulates: positively regulates developmental process
Child terms with annotated genes: positive regulation of mitochondrial fusion (1); positive regulation of mammary gland epithelial cell proliferation (2); positive regulation of embryonic development (9); positive regulation of cell differentiation (411); positive regulation of epidermis development (21); positive regulation of isotype switching (15); positive regulation of muscle organ development (12); positive regulation of developmental growth (57); positive regulation of hair follicle development (9); positive regulation of nervous system development (107); positive regulation of dendritic spine development (12); positive regulation of cartilage development (13); positive regulation of sclerotome development (1); positive regulation of biomineral tissue development (29); positive regulation of neuron projection regeneration (3); positive regulation of synapse maturation (4); positive regulation of mitochondrial fission (14); positive regulation of kidney development (4); positive regulation of animal organ morphogenesis (12); positive regulation of neuron projection arborization (3); positive regulation of dendrite development (4); positive regulation of trophoblast cell migration (4); positive regulation of muscle tissue development (12); positive regulation of stem cell population maintenance (5); positive regulation of lactation (1); positive regulation of vasculature development (91); positive regulation of adipose tissue development (6); positive regulation of lung alveolus development (1); positive regulation of apoptotic process involved in development (3); positive regulation of vascular associated smooth muscle cell dedifferentiation (1); positive regulation of morphogenesis of an epithelium (21); positive regulation of branching morphogenesis of a nerve (1); positive regulation of artery morphogenesis (3); positive regulation of gonad development (5); positive regulation of mammary stem cell proliferation (1); positive regulation of blood microparticle formation (1); positive regulation of ovarian follicle development (1); positive regulation of lamellipodium morphogenesis (2); positive regulation of mesenchymal cell proliferation involved in ureter development (1); positive regulation of anterior head development (2); positive regulation of metanephric ureteric bud development (1)
